regulation of macroautophagy
Xenopus laevis, Gene Ontology annotations

Any process that modulates the frequency, rate or extent of macroautophagy.

Identifier: GO:0016241
Synonyms: regulation of starvation-induced autophagy
Parent terms: is a regulation of autophagy
Regulates: regulates macroautophagy
Child terms with annotated genes: positive regulation of macroautophagy (5); regulation of aggrephagy (1)
Aspect: biological process
Evidence codes: IEA electronic annotation

Genes annotated directly (2):
- tsc2.L (TSC complex subunit 2 L homeolog): acts upstream of or within, IEA
- gba1.L (glucosylceramidase beta 1 L homeolog): acts upstream of or within, IEA

Further genes annotated to more specific terms (5):
- wdr45.S (WD repeat domain 45 S homeolog)
- tbk1.L (TANK binding kinase 1 L homeolog)
- csnk2a1.S (casein kinase 2, alpha 1 polypeptide S homeolog)
- ikbke.L (inhibitor of nuclear factor kappa B kinase subunit epsilon L homeolog)
- wipi1.S (WD repeat domain, phosphoinositide interacting 1 S homeolog)
